Denervation of the diaphragm
Homo sapiens, Human Phenotype Ontology gene annotations

Interruption of the innervation of the diaphragm.

Identifier: HP:0009109
Parent terms: is a Abnormality of the diaphragm

Genes with this phenotype in their diseases (2):
- GDAP1 (ganglioside induced differentiation associated protein 1): Charcot-Marie-Tooth disease type 4A (ORPHA:99948, occasional)
- IGHMBP2 (immunoglobulin mu DNA binding protein 2): autosomal recessive distal spinal muscular atrophy 1 (OMIM:604320)
